Organism: Sus scrofa
Source: Gene Ontology annotations
Aspect: biological process
Evidence codes: IBA biological aspect of ancestor; IEA electronic annotation; ISS sequence or structural similarity

Genes annotated directly (3):
- DSCAML1 (DS cell adhesion molecule like 1): involved in, IEA
- DYNC2I1 (dynein 2 intermediate chain 1): involved in, IEA
- SOX11 (SRY-box transcription factor 11): involved in, ISS; IEA

Genes annotated directly: involved in, IBA (12):
ALX1 HOXA3 HOXA4 HOXA9 HOXB3 HOXB4 HOXB9 HOXC4 HOXC9 HOXD3 HOXD4 HOXD9

Further genes annotated to more specific terms (14):
CTNNB1, EIF4A3, FGFR2, HOXA1, HOXA11, HOXC11, HOXD11, IRX5, LHX1, MTHFD1L, NIPBL, OSR1, PDGFRA, TWIST1

GO term: embryonic skeletal system morphogenesis
The process in which the anatomical structures of the skeleton are generated and organized during the embryonic phase.
Identifier: GO:0048704
Synonyms: embryonic skeletal morphogenesis
Parent terms: is a embryonic organ morphogenesis; is a skeletal system morphogenesis; part of embryonic skeletal system development
Child terms with annotated genes: embryonic cranial skeleton morphogenesis (9); embryonic skeletal joint morphogenesis (5)
